Organism: Mus musculus
Source: Gene Ontology annotations
Aspect: biological process
Evidence codes: IMP mutant phenotype

Genes annotated directly (1):
- Hhex (hematopoietically expressed homeobox): acts upstream of or within, IMP (results in development of hepatic duct extrahepatic part) PMID:17580084

GO term: hepatic duct development
The progression of the hepatic duct over time, from its formation to the mature structure. The hepatic duct is the duct that leads from the liver to the common bile duct.
Identifier: GO:0061011
Parent terms: is a common bile duct development
